Gene set: GOBP_DNA_TEMPLATED_TRANSCRIPTION_TERMINATION
Species: Homo sapiens
Database: MSigDB 2026.2.Hs, GO biological process
Description: DNA-templated transcription termination
Exact source: GO:0006353

Members (49):
SSU72L2, POLR3E, SETX, POLR2E, MTERF1, SMN2, PPP1R10, WNK1, POLR1E, POLR3C, POLR1H, POLR1G, CAVIN1, POLR1A, PPP1CA, PCF11, POLR3G, POLR2L, TTF2, POLR3H, SSU72L1, POLR2K, POLR2F, POLR1F, SCAF4,
PRR3, SSU72L4, POLR3B, SMN1, SCAF8, POLR3F, POLR1C, POLR1D, MAZ, XRN2, CRCP, POLR3A, POLR3K, SSU72L5, SSU72, POLR1B, SSU72L6, POLR2H, POLR2A, SSU72L3, MTERF2, TTF1, POLR3D, PRMT5
